Organism: Homo sapiens
Source: Enrichr library PFOCR Pathways 2023
Set type: genes read from a pathway figure of a published paper
Resource: https://pfocr.wikipathways.org/

Genes (41):
ARHGEF1, ATF1, ATF1-PS, ATF3, BAD, EGF, EGFR, EPS8, ETS2, FGF2, FGFR2, FLT3, GAB1, GFRA1, GRB10, GRB14, GRB2, GRB7, GSK3A, GSK3B, MAP2K2, MAP2K3, MAP3K1, MAP3K12, MAP3K13,
MAP3K2, MAPK3, MAPKAPK2, NCK1, NCOA3, RAP1A, RASA2, RASA3, RASAL2, RET, SOS1, SOS2, SP1, SP3, SRF, TRAF2

Gene set: PMC4979452 F2
Study: PMC4979452
